# Langerhans cell - Large Intestine

Organism: Homo sapiens
Source: Enrichr library HuBMAP ASCTplusB augmented 2022
Set type: marker genes of a cell type
Resource: https://hubmapconsortium.github.io/ccf-asct-reporter/

Genes (102):
RP11-282M24.1 RP11-292B8.2 RP11-293K19.1 RP11-286H14.2 RP11-274B21.13 RP11-290O12.1 RP11-284H12.1 RP11-294C11.1 RP11-274B21.1 RP11-288D15.1 RP11-281O15.7 RP11-288G3.4 RP11-274B21.5 RP11-294C11.10 RP11-288G3.3 RP11-271K11.6 RP11-274B21.3 RP11-291L22.9 RP11-283C24.2 RP11-290L1.4 RP11-288E14.2 RP11-290P14.2 RP11-270L13.1 RP11-293B20.2 RP11-287F9.1
RP11-272J7.6 RP11-289A15.1 RP11-281B1.2 RP11-288C17.3 CD1A RP11-274E7.1 RP11-271K11.1 RP11-270C12.3 RP11-281P11.1 RP11-272L13.2 RP11-272P10.3 RP11-281H11.2 RP11-287J9.1 RP11-274B21.2 RP11-274J15.2 RP11-284B18.3 RP11-274E7.2 RP11-272G22.1 RP11-274E6.1 RP11-293A21.2 RP11-28P17.3 RP11-291L19.1 RP11-290L1.6 RP11-290D2.5 RP11-288C17.1
RP11-281J9.1 RP11-293D9.2 RP11-293G6__B.8 RP11-282M16.1 RP11-270F18.2 RP11-292K15.2 RP11-288H12.3 RP11-290H9.2 RP11-28O3.1 RP11-294C11.3 RP11-274B18.3 RP11-273P3.1 RP11-272G22.3 RP11-289E15.1 RP11-290L7.5 RP11-286H14.4 RP11-28B23.1 RP11-290I21.2 RP11-271K11.5 RP11-291H24.1 CD207 RP11-270B14.1 RP11-288K12.1 RP11-286B5.1 RP11-289K10.1
RP11-287D1.3 RP11-293F5.8 RP11-272G22.2 RP11-292K15.1 RP11-286N22.8 RP11-293B7.1 RP11-289I10.3 RP11-292I17.1 RP11-285M22.2 RP11-291O7.1 RP11-294C11.11 RP11-286H14.1 RP11-281O15.5 RP11-290L1.7 RP11-271C24.3 RP11-270M14.1 RP11-274B21.4 RP11-289I10.2 RP11-291C6.1 RP11-272L13.4 RP11-281O15.2 RP11-293I14.2 RP11-290L7.3 RP11-285A15.1 RP11-274B21.12
RP11-284L19.1 RP11-272M24.2
